Disease: developmental and epileptic encephalopathy, 77
Species: Homo sapiens
Database: GenCC gene-disease validity submissions
Identifier: MONDO:0032808

Genes (1):
- PIGQ (phosphatidylinositol glycan anchor biosynthesis class Q): moderate (autosomal recessive, Ambry Genetics); definitive (autosomal recessive, ClinGen) PMID:9463366 PMID:9729469; strong (autosomal recessive, Labcorp Genetics (formerly Invitae)) PMID:24463883 PMID:25558065; strong (autosomal recessive, G2P) PMID:24463883 PMID:32588908; 1 more
